# behavioral response to pain

Organism: Homo sapiens
Source: Harmonizome dataset GO Biological Process Annotations 2015
Set type: biological process

Any process that results in a change in the behavior of an organism as a result of a pain stimulus. Pain stimuli cause activation of nociceptors, peripheral receptors for pain, include receptors which are sensitive to painful mechanical stimuli, extreme heat or cold, and chemical stimuli. (Gene Ontology, GO_0048266)

Genes (16):
CACNA1A, CRHR1, GIT2, GRIK1, GRIN2B, KCNIP3, OSM, P2RX2, P2RX3, RUNX1, SCN9A, TACR1, THBS1, THBS4, TSPO, VWA1

Link: http://amigo.geneontology.org/amigo/term/GO:0048266
